Organism: Macaca mulatta
Source: Gene Ontology annotations
Aspect: biological process
Evidence codes: IBA biological aspect of ancestor; IEA electronic annotation

Genes annotated directly (3):
- SPNS2 (SPNS lysolipid transporter 2, sphingosine-1-phosphate): involved in, IBA
- S1PR1: involved in, IEA; IBA
- S1PR2: involved in, IBA; IEA

Genes annotated directly: involved in, IEA (12):
AKT1 EZR GPR3 GPR6 NCLN PIK3CB PIK3CG S1PR3 S1PR4 S1PR5 SPHK1 SPHK2

GO term: sphingosine-1-phosphate receptor signaling pathway
A G protein-coupled receptor signaling pathway initiated by sphingosine-1-phosphate binding to its receptor on the surface of a cell, and ending with the regulation of a downstream cellular process, e.g. transcription.
Identifier: GO:0003376
Synonyms: S1P receptor signaling pathway; S1P-activated G-protein coupled receptor signaling pathway; S1P-activated GPCR signaling pathway; S1P-stimulated signal transduction pathway
Parent terms: is a G protein-coupled receptor signaling pathway; is a sphingolipid mediated signaling pathway
